BNIP3L
Homo sapiens, miEAA, miRTarBase mature

microRNAs (13):
hsa-miR-30d-5p, hsa-miR-4778-3p, hsa-miR-7109-3p, hsa-miR-6819-3p, hsa-miR-137-3p, hsa-let-7b-5p, hsa-miR-877-3p, hsa-miR-2682-3p, hsa-miR-6781-3p, hsa-let-7a-5p, hsa-miR-30a-5p, hsa-miR-221-3p, hsa-miR-6877-3p
